Compounds and their targets, DrugCentral
Organism: Human rhinovirus 1A

pleconaril: Genome polyprotein (Q7T664; pEC50 8.4; unclassified)
